Organism: Homo sapiens
Source: Human Phenotype Ontology gene annotations

Genes with this phenotype in their diseases (1):
- RNU5B-1 (RNA, U5B small nuclear 1): neurodevelopmental disorder with seizures and joint laxity (OMIM:621302, 1/1)

Phenotype: Separation insecurity
Fears of rejection by and/or separation from significant others are associated with fears of excessive dependency and complete loss of autonomy.
Identifier: HP:0031468
Parent terms: is a Anxiety
